PMC11117599__F4
Homo sapiens, Harmonizome dataset PFOCR Pathway Figure Associations 2024

Anti-fibrosis mechanisms of H2 in fibrotic diseases (Pathway Figure Optical Character Recognition, )

Study: PMC11117599
Link: https://pfocr.wikipathways.org/figures/PMC11117599__F4.html
Set type: pathway
Association: protein-pathway associations extracted from figures in published literature
Measurement: association by literature curation

Genes (7):
- CAT (catalase)
- MTOR (mechanistic target of rapamycin kinase)
- NLRP3 (NLR family pyrin domain containing 3)
- SMAD2 (SMAD family member 2)
- SMAD3 (SMAD family member 3)
- SMAD4 (SMAD family member 4)
- STAT6 (signal transducer and activator of transcription 6)
